# skeletal muscle tissue regeneration

Organism: Gallus gallus
Source: Gene Ontology annotations
Aspect: biological process
Evidence codes: IEA electronic annotation; ISS sequence or structural similarity

The regrowth of skeletal muscle tissue to repair injured or damaged muscle fibers in the postnatal stage.

Genes annotated directly (1):
- LARGE1 (LARGE xylosyl- and glucuronyltransferase 1): involved in, IEA; ISS

Genes annotated directly: involved in, IEA (4):
MYOD1 MSTN CFLAR HDGFRP2

Further genes annotated to more specific terms (5):
CD81, ANXA1, IGF1, TMEM182, CD9

Identifier: GO:0043403
Parent terms: is a tissue regeneration
Child terms with annotated genes: skeletal muscle satellite cell maintenance involved in skeletal muscle regeneration (1); myoblast migration involved in skeletal muscle regeneration (2); myotube differentiation involved in skeletal muscle regeneration (3)
